# lung squamous cell carcinoma

Organism: Saccharomyces cerevisiae S288C
Source: Alliance of Genome Resources disease annotations
Evidence codes: IEA electronic annotation

A non-small cell lung carcinoma that has material basis in the squamous cell.

Associated genes (18):
- ARC15 (Arc15p): marker via orthology, IEA based on ARPC5 (Hsa)
- CAK1 (cyclin-dependent protein kinase-activating kinase CAK1): marker via orthology, IEA based on CDK4 (Hsa)
- CYC1 (cytochrome c isoform 1): marker via orthology, IEA based on CYCS (Hsa)
- CYC7 (cytochrome c isoform 2): marker via orthology, IEA based on CYCS (Hsa)
- EST2 (telomerase reverse transcriptase): implicated via orthology, IEA based on TERT (Hsa)
- IDP1 (isocitrate dehydrogenase (NADP(+)) IDP1): marker via orthology, IEA based on IDH1 (Hsa)
- IDP2 (isocitrate dehydrogenase (NADP(+)) IDP2): implicated via orthology, IEA based on IDH2 (Hsa) | marker via orthology, IEA based on IDH1 (Hsa), IDH2 (Hsa); IEA based on IDH2 (Hsa)
- IDP3 (isocitrate dehydrogenase (NADP(+)) IDP3): implicated via orthology, IEA based on IDH2 (Hsa) | marker via orthology, IEA based on IDH2 (Hsa); IEA based on IDH1 (Hsa), IDH2 (Hsa)
- MUP1 (Mup1p): implicated via orthology, IEA based on SLC7A5 (Hsa)
- NPL3 (mRNA-binding protein NPL3): marker via orthology, IEA based on SRSF1 (Hsa)
- POL2 (DNA polymerase epsilon catalytic subunit): implicated via orthology, IEA based on POLE (Hsa)
- PTP1 (tyrosine protein phosphatase PTP1): implicated via orthology, IEA based on PTPRJ (Hsa)
- PTP3 (tyrosine protein phosphatase PTP3): implicated via orthology, IEA based on PTPRJ (Hsa)
- RAD26 (DNA-dependent ATPase RAD26): marker via orthology, IEA based on ERCC6 (Hsa)
- RAD4 (Rad4p): implicated via orthology, IEA based on XPC (Hsa)
- RAD52 (recombinase RAD52): implicated via orthology, IEA based on RAD52 (Hsa)
- STE13 (Ste13p): marker via orthology, IEA based on FAP (Hsa)
- TEL1 (DNA-binding protein kinase TEL1): implicated via orthology, IEA based on ATM (Hsa)

Identifier: DOID:3907
Synonyms: epidermoid carcinoma of lung; epidermoid cell carcinoma of the lung; LUSC; SCC - Squamous cell carcinoma of lung; Squamous cell carcinoma of lung; squamous cell carcinoma of the lung
Parent terms: is a squamous cell carcinoma; is a lung non-small cell carcinoma
